Organism: Homo sapiens
Source: KEA3, STRING.bind library
Content: physical partners from STRING

Interacting proteins (19):
- CAB39 (calcium binding protein 39)
- CAB39L (calcium binding protein 39 like)
- CAMKK1 (calcium/calmodulin dependent protein kinase kinase 1)
- CAMKK2 (calcium/calmodulin dependent protein kinase kinase 2)
- CREB1 (cAMP responsive element binding protein 1)
- OXSR1 (oxidative stress responsive kinase 1)
- PRKAB1 (protein kinase AMP-activated non-catalytic subunit beta 1)
- PRKAB2 (protein kinase AMP-activated non-catalytic subunit beta 2)
- PRKAG1 (protein kinase AMP-activated non-catalytic subunit gamma 1)
- PRKAG2 (protein kinase AMP-activated non-catalytic subunit gamma 2)
- PRKAG3 (protein kinase AMP-activated non-catalytic subunit gamma 3)
- SLC2A10 (solute carrier family 2 member 10)
- SLC2A12 (solute carrier family 2 member 12)
- SLC2A13 (solute carrier family 2 member 13)
- SLC2A6 (solute carrier family 2 member 6)
- SLC2A8 (solute carrier family 2 member 8)
- STK39 (serine/threonine kinase 39)
- STRADA (STE20 related adaptor alpha)
- STRADB (STE20 related adaptor beta)

Kinase: TSSK4 (testis specific serine kinase 4)
